Gene list: DULANERMIN
Species: Homo sapiens
Database: Harmonizome dataset DGIdb Drug Targets 2026
Link: https://dgidb.org/results?searchType=drug&searchTerms=DULANERMIN
Set type: drug
Association: protein-drug associations by data aggregation and curation
Measurement: association by data aggregation

Genes (14):
TNFRSF10C, DIABLO, TNFRSF10A, TNFRSF11B, CCR6, TNFRSF10B, XIAP, HSPA4, BCL2, BIRC5, ABCC1, MYC, PIK3CB, PIK3CA
